Gene list: HS683
Species: Homo sapiens
Database: Harmonizome dataset DepMap CRISPR Gene Dependency
Link: https://depmap.org/portal/cell_line/ACH-000067
Set type: cell line
Association: gene-cell line associations by sensitivity of cell line to gene knockdown
Measurement: relative cell proliferation

Genes (269):
SETDB2, ARL14EP, IL1R1, ADRA1D, IRAK1, EPHA3, OR51A4, MYD88, PP2D1, RC3H2, SP3, MAPK8, CGGBP1, SGO2, SAR1A, MET, CENPQ, CD44, KDM6B, SPINK7, ADISSP, SMARCC2, FOXN2, CNEP1R1, DOCK7,
CENPU, OR4X1, WDFY4, CNTROB, BRPF3, GJB2, RNF111, OR52E2, SPIDR, ZFYVE16, OR2M4, H3C3, FOXF1, OR2C1, PRR23C, PPP2R5D, DNASE1L2, SHTN1, COX4I2, ZNF28, SGMS1, DLK2, PPP2R5C, OR4C13, ZNF430,
IFNL3, ZNF485, OR51T1, PRCP, TM9SF3, SENP7, GSTM1, TMUB2, CNTD1, MORF4L2, MMUT, APBA2, ITGB3, METTL8, KDM3A, CRYL1, CLCN5, LCE6A, BRDT, PCYT1B, TRMT10B, ZP2, RBFOX2, MON1B, LIN37,
RHOG, OR5D16, OR10Z1, TMEM50A, OGFOD1, OR5H2, CKAP2, AIP, ARHGAP5, TRAF6, KRT14, KIF17, OR7D4, CDC25B, CADM2, C1QC, TREX1, EOGT, ATP2B1, DOP1A, GNAI2, H3C2, TRIP12, TENT4A, ERCC6,
ZFPM2, RGPD4, PDS5B, ASB8, MYH4, HTR1F, OR5J2, OR1K1, C19orf18, KCNH4, MYH8, EFEMP1, TENT5A, PRPH, ANXA8L1, MYL4, SAMD13, CPB2, REG1A, QKI, PPBP, BTNL3, PRSS12, VPS36, NTHL1,
LGALS2, UBE2V2, TMEM268, THSD1, AKAP11, MMP2, RNASE6, AKAP6, TGM1, TNNC1, TCEAL8, CENPO, GLYATL3, ZNF235, CXorf65, CCDC6, LSMEM2, GAMT, KIF2C, TXNDC16, BNC1, FAM117B, TRERF1, BAG2, HDAC6,
UBB, OR5P2, DAXX, SMUG1, FOXP1, KRT31, H3C11, KRT34, ADAMTS13, MSANTD1, BAX, SMURF2, PRKAR1A, RPL41, COL6A2, AMT, DRC5, EIF2A, OR6B2, GIT2, PBRM1, FZR1, TRIO, ELMO2, IL17D,
RTBDN, PPM1H, ZCCHC24, SLC9A2, SEPTIN14, CABCOCO1, ZNF654, CEL, CILK1, MAP3K12, SEMA3D, OR1L3, GPD2, PRKN, OR1C1, OR7G2, FGFR1, ADAMTS9, CLCC1, STOX1, DYNC2I2, OR1J4, KRTAP1-5, CAMKV, ITPKA,
PER2, EFEMP2, STEAP1, CCDC102A, SMAP1, TM2D1, ANTXRL, FOXO3, TIGD2, CXCL6, MME, EXTL3, FAM13C, GLCE, CSRP2, DPPA4, LMNA, PPP1R12B, VCF1, TMEM63B, TCF24, LRCH1, GCM1, PRND, REPS1,
PLCZ1, OR7C2, TEAD1, ANKFN1, HOMER3, NME7, FUT9, C3orf38, DPYS, APLF, GFRAL, RAP1A, KCNA6, TTLL11, TIPARP, CD36, KRTAP3-3, ST6GAL2, ADAMTSL2, THNSL2, ATPSCKMT, TMC7, ATL3, DNAH1, DKK2,
BAZ1B, SYN3, GNG10, LTBP3, OR1L8, OR4C15, CCDC170, RAPH1, MCM8, MTPN, OR6B3, OR5AS1, OR5I1, TCF20, SSTR4, SMAD3, BBLN, OR9A2, DNAJA2
